Transcription factor: ZNF629 (zinc finger protein 629)
Organism: Homo sapiens
Source: TFLink, small- and large-scale evidence

Targets (3508):
A2ML1, AAAS, AACS, AAK1, AAR2, AARS2, AARSD1, AASDH, AASDHPPT, AASS, ABCA7, ABCE1, ABHD12, ABHD13, ABHD16A, ABHD17A, ABHD2, ABLIM1, ABR, ABRACL, ABT1, ACAA2, ACAD10, ACAD9, ACAP3,
ACBD3, ACBD4, ACBD5, ACD, ACIN1, ACOT7, ACOT9, ACOX1, ACSL3, ACTBL2, ACTMAP, ACTN1, ACTR1B, ACTR3C, ACTR5, ACVR1, ACYP2, ADAM10, ADAMTS1, ADAMTS17, ADAMTS6, ADAMTSL5, ADAP2, ADAT1, ADAT2,
ADCK2, ADGRB2, ADGRE5, ADGRF3, ADGRL1, ADGRL2, ADGRV1, ADIG, ADIPOR1, ADNP, ADNP2, ADO, ADPRHL1, ADPRS, ADRA1A, ADRM1, AEBP2, AFAP1, AFF4, AFTPH, AGAP3, AGBL3, AGFG2, AGGF1, AGPAT4,
AGTPBP1, AHCYL1, AHCYL2, AHSA2P, AIFM1, AIG1, AJUBA, AK6, AK7, AKAP3, AKAP5, AKAP8, AKR1D1, AKT1, AKT3, ALDH18A1, ALDH1A2, ALDOA, ALG1, ALG10B, ALG12, ALG13, ALG1L1P, ALKBH2, ALKBH3,
ALKBH5, ALMS1, AMN1, AMOTL1, AMOTL2, AMPD2, AMPH, ANAPC10, ANAPC13, ANAPC2, ANGPTL6, ANK1, ANK2, ANK3, ANKEF1, ANKFY1, ANKHD1, ANKHD1-EIF4EBP3, ANKRD10, ANKRD11, ANKRD12, ANKRD13C, ANKRD17, ANKRD24, ANKRD31,
ANKRD36, ANKRD36B, ANKRD37, ANKRD44, ANKRD9, ANKS1A, ANKS1B, ANO5, ANO8, ANXA11, ANXA2, ANXA4, AOPEP, AP1B1, AP1G1, AP1G2, AP2B1, AP3M2, AP3S2, AP5Z1, APBA3, APBB2, APBB3, APC2, API5,
APLF, APOBEC3B, APOLD1, APTX, AQP1, ARAP1, ARB2A, AREL1, ARF1, ARF4, ARFGAP1, ARFGEF2, ARFIP2, ARG2, ARHGAP10, ARHGAP11A, ARHGAP11B, ARHGAP21, ARHGAP26, ARHGAP28, ARHGAP4, ARHGAP9, ARHGEF1, ARHGEF16, ARHGEF19,
ARHGEF7, ARID1A, ARID1B, ARID5B, ARIH1, ARIH2, ARK2N, ARL4A, ARL4D, ARL5B, ARMC5, ARMCX3, ARNT, ARPC5L, ARPP19, ARRDC2, ARV1, ARVCF, ASAH2B, ASAP3, ASB6, ASB8, ASCC1, ASCC3, ASH2L,
ASPH, ASPHD1, ASTE1, ASXL3, ATAD1, ATAD2, ATAD3A, ATAD3B, ATAD5, ATAT1, ATF1, ATF3, ATF6, ATG101, ATG16L1, ATG4B, ATG7, ATL1, ATL2, ATP11B, ATP13A4, ATP1B3, ATP2B1, ATP2C1, ATP5F1D,
ATP5MC1, ATP5MC3, ATP5ME, ATP5PD, ATP6V0C, ATP6V1E1, ATP6V1E2, ATP6V1H, ATP8A1, ATP9B, ATPAF1, ATXN10, ATXN2, ATXN2L, ATXN7L1, AURKA, AURKAIP1, AUTS2, AVL9, AXL, B3GALNT2, B3GALT2, B4GALT5, B4GALT6, B4GAT1,
BACH1, BACH2, BAG3, BANF1, BAP18, BARHL1, BARHL2, BAX, BAZ2A, BAZ2B, BBC3, BBIP1, BBS1, BBS7, BCAP29, BCAS2, BCKDK, BCL11A, BCL11B, BCL2L1, BCL2L11, BCL2L13, BCL2L2, BCL6, BCORL1,
BDKRB2, BDP1, BECN1, BEST1, BEST3, BET1, BET1L, BEX1, BEX2, BEX4, BFAR, BHLHE40, BIRC3, BLCAP, BLOC1S1, BLOC1S2, BLOC1S6, BLTP1, BLZF1, BMF, BMP1, BNC2, BOD1, BOD1L1, BOLA1,
BORCS7, BORCS7-ASMT, BORCS8, BPIFC, BPTF, BRAF, BRAP, BRCA1, BRCA2, BRD2, BRF2, BRMS1, BRMS1L, BRPF1, BSN, BTBD7, BTBD9, BTF3L4, BTG1, BTRC, BUB1B, BYSL, BZW2, C10orf67, C11orf71,
C12orf43, C12orf76, C14orf93, C15orf61, C17orf58, C17orf75, C19orf47, C19orf53, C19orf73, C1D, C1orf52, C1orf53, C1orf74, C1QBP, C20orf141, C22orf31, C22orf46P, C2CD3, C2CD4C, C2orf69, C2orf92, C4orf33, C5orf15, C6orf52, C6orf62,
C6orf89, C8orf33, C8orf34, C9orf43, C9orf72, CA12, CAAP1, CABLES2, CABP1, CACNA1A, CACNA1C, CACNB2, CACNG2, CACTIN, CACYBP, CAGE1, CALD1, CALM1, CALM2, CALM3, CAMK2N1, CAMTA2, CANX, CAPN10, CAPN7,
CAPNS1, CAPRIN2, CAPZA1, CAPZA2, CARHSP1, CARM1, CARNMT1, CASP9, CAST, CASTOR3P, CASZ1, CATSPERD, CBFA2T2, CBLB, CBLN3, CBR3, CBX4, CBX5, CBX7, CCAR2, CCBE1, CCDC121, CCDC124, CCDC136, CCDC146,
CCDC15, CCDC157, CCDC159, CCDC163, CCDC169, CCDC174, CCDC192, CCDC197, CCDC25, CCDC30, CCDC32, CCDC33, CCDC47, CCDC68, CCDC86, CCDC88B, CCDC9, CCDC90B, CCDC91, CCIN, CCL3, CCL4, CCN1, CCN2, CCNA2,
CCNC, CCND2, CCNG2, CCNI, CCNJL, CCNK, CCNL1, CCNT1, CCP110, CCSER2, CCT4, CCT6A, CCT6B, CCT7, CCT8, CD151, CD160, CD164, CD2AP, CD55, CD81, CDA, CDADC1, CDC14B, CDC16,
CDC25B, CDC26, CDC37, CDC37L1, CDC42, CDC42BPA, CDC42EP1, CDC42SE1, CDC50A, CDC5L, CDC6, CDCA5, CDCA7L, CDHR3, CDIP1, CDIPT, CDK11A, CDK11B, CDK2AP2, CDK5, CDK5RAP1, CDKL5, CDKN2C, CDKN2D, CDON,
CDR2, CDS1, CDV3, CEBPA, CEBPG, CEBPZ, CELF3, CENPE, CENPH, CENPK, CENPN, CENPQ, CENPW, CEP170, CEP250, CEP295NL, CEP350, CEP44, CEP57, CEP78, CEP83, CEP85L, CEP95, CEP97, CEPT1,
CERS4, CFAP144, CFAP20, CFAP206, CFAP20DC, CFAP410, CFAP52, CFAP61, CFAP68, CFAP73, CFAP74, CFAP96, CGA, CGN, CHAF1A, CHCHD5, CHCHD7, CHCT1, CHD2, CHDH, CHEK1, CHEK2, CHFR, CHGB, CHIT1,
CHKA, CHKB, CHM, CHMP1A, CHMP1B, CHMP2A, CHMP4A, CHMP6, CHMP7, CHPF, CHRAC1, CHRNB4, CHST11, CHST12, CIAO3, CIB1, CIMAP1C, CINP, CIRBP, CIRSR, CKB, CKS2, CLASP2, CLCN3, CLCN6,
CLDN3, CLDN4, CLDN6, CLDND1, CLEC16A, CLIC1, CLINT1, CLIP1, CLIP4, CLN3, CLP1, CLPB, CLPP, CLPTM1, CLTC, CLUH, CLUL1, CMAS, CMC2, CMSS1, CMTR1, CNIH3, CNIH4, CNOT6, CNPPD1,
CNR1, CNTNAP2, CNTRL, CNTROB, COA1, COA5, COCH, COG7, COG8, COIL, COL12A1, COL4A4, COL4A5, COL4A6, COMMD1, COMMD2, COMMD4, COMMD9, COMTD1, COPA, COPE, COPS4, COPS5, COPS7B, COPS8,
COQ10A, COQ3, COQ5, COQ6, COQ7, CORO1C, CORO2A, COTL1, COX10, COX16, COX18, COX4I1, COX7A2, COXFA4L3, CP, CPA4, CPE, CPEB1, CPEB3, CPNE6, CPNE8, CPSF2, CPSF3, CPTP, CRABP2,
CRAT, CRBN, CREB1, CREB3, CREB3L2, CREB5, CRELD2, CREM, CRIPAK, CRK, CRKL, CRNKL1, CSAD, CSK, CSNK1D, CSNK1G1, CSNK1G2, CSNK1G3, CSNK2A2, CSPP1, CSTF1, CSTF2T, CSTF3, CSTPP1, CTC1,
CTDNEP1, CTH, CTNNA1, CTNNAL1, CTNNB1, CTNS, CTSV, CTTNBP2NL, CTU1, CTU2, CUEDC2, CUL2, CUL7, CWC15, CWC25, CWF19L1, CXCL16, CXCL2, CXCL8, CXorf38, CXXC5, CYB561D2, CYB5D2, CYCS, CYP20A1,
CYP26B1, CYP4V2, CYP4X1, CYSTM1, CZIB, DAB1, DAGLB, DAPP1, DAXX, DAZAP1, DCAF1, DCAF10, DCAF11, DCAF13, DCLK1, DCTN1, DCTN2, DCTN3, DCUN1D3, DCUN1D5, DDIT4, DDN, DDOST, DDX10, DDX17,
DDX18, DDX19A, DDX25, DDX27, DDX42, DDX46, DDX47, DDX49, DDX5, DDX51, DDX52, DDX54, DDX55, DEDD2, DENND2B, DENND2C, DENND3, DENND4B, DENND5A, DEPDC4, DESI1, DFFA, DGAT2, DGCR8, DGKH,
DGUOK, DHDDS, DHRS1, DHRS12, DHRS13, DHRS9, DHRSX, DHX16, DHX29, DHX35, DHX36, DHX40, DHX8, DIABLO, DIAPH1, DISC1, DLAT, DLC1, DLEU1, DLG4, DLST, DLX6, DMAC2, DMAC2L, DMAP1,
DMGDH, DNA2, DNAAF10, DNAAF11, DNAH11, DNAI1, DNAI3, DNAJB11, DNAJB2, DNAJB4, DNAJB6, DNAJB9, DNAJC11, DNAJC14, DNAJC18, DNAJC2, DNAJC24, DNAJC27, DNAJC4, DNAJC6, DNM1, DNM3, DNMT1, DNPEP, DNTTIP1,
DNTTIP2, DOC2A, DOCK4, DOCK7, DOK1, DONSON, DOP1A, DOT1L, DPCD, DPH7, DPM1, DPM3, DPP9, DPY19L3, DPY19L4, DPYSL2, DPYSL3, DR1, DRAM1, DRAM2, DRC2, DRC4, DRC8, DRC9, DRD2,
DRG2, DSE, DST, DTNA, DTX4, DUS1L, DUS2, DUS3L, DUSP1, DUSP10, DUSP12, DUSP3, DUSP6, DUSP8, DVL2, DXO, DYNC1I2, DYNC2I1, DYNC2I2, DYNC2LI1, DYNLT2, DYNLT3, E2F3, ECD, ECE1,
ECH1, ECT2, EDARADD, EDC3, EEA1, EEF1A1, EEF2, EEFSEC, EEIG2, EFCAB14, EFCAB6, EFHB, EFHC1, EFHD2, EFL1, EGFR, EGLN2, EGR3, EGR4, EHD1, EHD4, EHHADH, EI24, EIF1, EIF1AD,
EIF1AX, EIF2A, EIF2AK3, EIF2AK4, EIF2B1, EIF2B3, EIF2B4, EIF2D, EIF3F, EIF3H, EIF3I, EIF4A1, EIF4A2, EIF4E, EIF4EBP2, EIF4G3, EIF4H, EIF5A2, EIF6, ELAVL1, ELAVL2, ELF1, ELK4, ELL, ELL2,
ELMO1, ELMOD3, ELOVL1, ELOVL5, ELOVL7, ELP3, ELP4, ELP5, EMC1, EMC10, EMC3, EMC4, EMC7, EMC8, EMD, EML2, EMSY, ENAH, ENC1, ENDOV, ENO1, ENO3, ENPP1, ENSA, ENTPD4,
ENTPD6, ENTR1, EOLA1, EOLA2, EPB41, EPB41L3, EPB41L4B, EPHA2, EPHA3, EPM2AIP1, EPOR, EPS8, ERCC1, ERCC5, ERG28, ERGIC1, ERGIC3, ERH, ERI2, ERLIN2, ERLN, ERMARD, ESCO1, ESYT1, ESYT2,
ETF1, ETFBKMT, ETS1, ETS2, ETV3, ETV5, EXD2, EXO1, EXOC1, EXOC2, EXOC4, EXOC8, EXOSC2, EXOSC3, EXOSC4, EXOSC6, EXOSC9, EXPH5, EXT1, EYA1, EZH2, F2RL2, F3, FAAP20, FADS2,
FAF1, FAF2, FAHD2A, FAIM, FAM117A, FAM131A, FAM133B, FAM13A, FAM149B1, FAM161B, FAM174A, FAM184A, FAM185A, FAM186A, FAM187B, FAM20B, FAM218A, FAM228B, FAM234A, FAM241B, FAM53C, FAM76A, FAM76B, FAM8A1, FAN1,
FANCA, FANCD2, FANK1, FASTKD3, FASTKD5, FAT1, FAT3, FBRS, FBRSL1, FBXL12, FBXL18, FBXO16, FBXO22, FBXO24, FBXO27, FBXO28, FBXO31, FBXO33, FBXO34, FBXO36, FBXO38, FBXO4, FBXO48, FBXO8, FBXW2,
FBXW7, FBXW9, FCF1, FDXACB1, FDXR, FEM1A, FEN1, FER, FERRY3, FES, FGF19, FGFR2, FHL1, FIBCD1, FIBP, FILIP1, FIRRM, FKBP15, FKBP1A, FKBP2, FKBP7, FLAD1, FLNA, FLRT3, FLT3LG,
FMN2, FMO4, FNIP2, FNTA, FOCAD, FOS, FOSB, FOSL1, FOXB1, FOXD1, FOXD3, FOXJ1, FOXJ3, FOXO1, FOXP2, FOXP4, FOXQ1, FOXRED1, FRAT1, FRG1, FRMD4B, FRMD6, FRS2, FRS3, FSIP1,
FSTL3, FSTL4, FTCD, FTSJ3, FUBP1, FXYD2, FYCO1, FYN, FYRD1, FZD1, FZD2, FZR1, G2E3, G3BP2, GABARAPL1, GABBR1, GABPB2, GAK, GALE, GALNT10, GALNT11, GALNT12, GALNT9, GALNTL5, GANC,
GAPDHS, GAR1, GARIN5A, GARNL3, GARRE1, GARS1, GATA2, GATC, GBA1, GBF1, GCC1, GCC2, GCDH, GCLC, GCLM, GCNT2, GDAP2, GDE1, GDF5, GDF9, GDPGP1, GEM, GEMIN8, GFI1, GFM1,
GFM2, GFRA3, GGA1, GGA2, GGACT, GGT1, GHITM, GID8, GIN1, GINS1, GINS3, GIPC1, GIPC2, GIT2, GKAP1, GLB1L, GLG1, GLI3, GLOD4, GLRX3, GLT8D2, GLYCTK, GMDS, GMEB2, GMNC,
GMNN, GMPR2, GNAI3, GNAL, GNAO1, GNAS, GNB1L, GNB2, GNE, GNG4, GNG5, GNG7, GNL3, GNS, GOLGA1, GOLGA2, GOLGA3, GOLPH3, GON7, GORASP1, GORASP2, GOSR1, GP6, GPAM, GPATCH4,
GPBP1, GPCPD1, GPKOW, GPN1, GPNMB, GPR107, GPR158, GPR20, GPRC5A, GPS2, GRAMD1B, GRB2, GRM3, GRN, GSAP, GSE1, GSKIP, GSTA4, GSTCD, GSTK1, GTF2B, GTF2H1, GTF2H3, GTF3C1, GTF3C3,
GTF3C5, GTPBP10, GTPBP2, GTPBP3, GTPBP6, GTSF1L, GUF1, GUK1, GUSB, GYS1, GZF1, H1-4, H2AC11, H2AC6, H2BC15, H2BC18, H2BC4, H3-3A, H3C1, H4C1, HACL2, HADH, HAGHL, HAP1, HAPLN2,
HAPSTR1, HAT1, HAUS5, HAX1, HBP1, HCFC2, HCN4, HDAC10, HDAC11, HDAC4, HDAC5, HDAC6, HDAC8, HDLBP, HECA, HERC1, HERC5, HERPUD1, HERPUD2, HES4, HEXA, HEXIM1, HFM1, HGH1, HIBADH,
HIBCH, HINT3, HIPK1, HIRIP3, HIVEP3, HK2, HLA-DQA1, HM13, HMBOX1, HMCES, HMGB1, HMGN1, HNRNPA0, HNRNPA1, HNRNPA3, HNRNPF, HNRNPH3, HNRNPUL2, HNRNPUL2-BSCL2, HOMER1, HOOK2, HOXA11, HOXA3, HOXA5, HOXB3,
HOXB5, HOXB6, HOXB9, HOXC10, HOXC13, HOXC4, HOXD11, HP1BP3, HPS4, HPS5, HPSE, HS2ST1, HSD17B12, HSDL2, HSF1, HSF2BP, HSPA13, HSPA4, HSPA9, HSPBAP1, HSPBP1, HSPD1, HSPE1, HSPE1-MOB4, HSPH1,
HTATSF1, HTD2, HTR3B, HUWE1, HYCC2, ICA1L, ICE1, ICMT, ID1, ID2, IDH3B, IDH3G, IDI1, IER2, IFNGR1, IFRD1, IFT20, IFT38, IFT43, IFT46, IFT52, IFT56, IFT74, IGF1, IGF1R,
IGF2BP2, IGF2BP3, IGFL4, IGHMBP2, IGHV3-73, IGSF3, IK, IKBKB, IKBKG, IL10RA, IL15RA, IL17RB, IL4R, ILK, ILRUN, IMMP1L, IMPDH1, IMPDH2, ING3, ING4, INHA, INHBA, INHBE, INKA2, INO80,
INO80B, INO80B-WBP1, INO80C, INO80E, INPP5A, INPP5B, INPP5J, INTS11, INTS12, INTS4, INTS5, INTS6, INTS9, IPO11, IPO13, IPPK, IQGAP2, IQSEC1, IQSEC3, IRF2BP2, IRF9, IRX3, ISCA1, ISCU, ISG15,
ISG20, ISG20L2, ISL2, ISLR2, IST1, ITFG2, ITGA1, ITGA2B, ITGA7, ITGB1, ITGB1BP1, ITPA, ITPR1, ITPRIP, IWS1, IZUMO1, JADE2, JAK1, JAK2, JARID2, JMJD1C, JMJD4, JMJD8, JMY, JOSD1,
JOSD2, JUND, KANSL2, KAT14, KAT6A, KAT6B, KAT7, KAT8, KATNA1, KATNB1, KATNIP, KAZALD1, KBTBD3, KBTBD6, KBTBD7, KCNB1, KCNC3, KCNH2, KCNIP2, KCNK1, KCNN2, KCNQ2, KCTD13, KCTD16, KCTD2,
KCTD21, KCTD3, KCTD4, KCTD5, KCTD7, KCTD8, KDM1A, KDM1B, KDM2A, KDM2B, KDM3A, KDM4B, KDM4D, KDM6A, KDM6B, KDM7A, KDM8, KGD4, KHDC4, KHDRBS3, KHNYN, KIAA0040, KIAA0408, KIAA0513, KIAA1143,
KIAA1217, KIAA1586, KICS2, KIF13B, KIF15, KIF17, KIF18A, KIF18B, KIF23, KIF2C, KIF3B, KIF5C, KIF9, KIFC1, KLC1, KLC4, KLF11, KLF13, KLHL12, KLHL18, KLHL21, KLHL32, KLK15, KLRK1, KMT2A,
KMT2B, KMT5C, KPNA1, KPNA2, KPNB1, KRABD3, KRABD4, KRR1, KRT13, KRT17, KRT18, KRT7, KRT75, KRT8, KTI12, KYAT3, LACTB2, LAMA4, LAMP1, LANCL2, LAPTM4A, LAPTM4B, LARP1B, LARP4B, LARP7,
LARS1, LAS1L, LASP1, LATS2, LCMT2, LCP1, LDAH, LDB1, LDB3, LDHA, LDLR, LDLRAD4, LEKR1, LEMD2, LEMD3, LENG8, LETM2, LETMD1, LGALS8, LGALSL, LGI4, LGMN, LGR4, LHX2, LIAS,
LIG4, LIMS1, LIN54, LIN9, LIPH, LIPT1, LLPH, LMAN2, LMBR1, LMBR1L, LMBRD2, LMF1, LMF2, LMNA, LMNB1, LMO4, LMTK2, LNPK, LONP1, LONP2, LONRF1, LOXL3, LRCH1, LRCH4, LRFN4,
LRIF1, LRIG3, LRP11, LRP2, LRP2BP, LRP6, LRPPRC, LRRC20, LRRC23, LRRC28, LRRC4, LRRC40, LRRC41, LRRC46, LRRC47, LRRC49, LRRC52, LRRC59, LRRC61, LRRC63, LRRC75B, LRRC9, LRRTM2, LRTOMT, LRWD1,
LSM10, LSM11, LSM2, LSM5, LSMEM1, LTA4H, LTBP1, LTBP3, LTBP4, LTV1, LY6K, LYAR, LYPD5, LYPLAL1, LYRM1, LYRM2, LYSET, LYSMD1, LYSMD2, LYST, MACF1, MACO1, MAD1L1, MAFF, MAFK,
MAGI1, MAGOH, MAGOHB, MAGT1, MAK16, MANBAL, MAOA, MAP1LC3B, MAP2K1, MAP2K3, MAP2K5, MAP3K11, MAP3K13, MAP3K2, MAP3K3, MAP3K5, MAP3K7, MAP4, MAP4K5, MAP7D1, MAPDA, MAPK1, MAPK14, MAPK4, MAPK6,
MAPK8IP3, MAPK9, MAPKAPK5, MAPRE1, MAPRE2, MARCHF4, MARCHF5, MARCHF6, MARCHF8, MARK3, MARS1, MASP1, MAST1, MAST2, MASTL, MAT2B, MATCAP1, MATCAP2, MBD5, MBD6, MBTD1, MBTPS2, MCC, MCCC2, MCF2L,
MCFD2, MCM10, MCM2, MCM3AP, MCOLN1, MCOLN3, MCRS1, MDM2, MDM4, MDN1, MDP1, MECOM, MECR, MED10, MED11, MED13, MED16, MED18, MED20, MED22, MED27, MED29, MED30, MED6, MED8,
MEF2A, MEF2B, MEF2C, MEGF8, MEIOB, MEIOC, MEIS1, MEMO1, MEPCE, MESD, METAP1D, METAP2, METTL13, METTL14, METTL15, METTL18, METTL21A, METTL25B, METTL2A, METTL2B, METTL4, MEX3B, MFAP1, MFGE8, MGAT1,
MGAT5B, MGRN1, MIA3, MIB2, MICAL2, MICAL3, MIDEAS, MIGA1, MIMS1, MINDY1, MIR9-1HG, MITD1, MKLN1, MKRN2, MLEC, MLF1, MLH1, MLLT1, MLXIP, MMACHC, MMP24OS, MMUT, MN1, MNAT1, MNMIP1,
MNT, MOAP1, MOB4, MOCS3, MON1B, MORC2, MORC3, MORN4, MPG, MPI, MPLKIP, MPPE1, MPV17, MPZL3, MRC2, MRM2, MRM3, MRNIP, MRPL1, MRPL10, MRPL13, MRPL2, MRPL20, MRPL21, MRPL24,
MRPL28, MRPL3, MRPL30, MRPL33, MRPL34, MRPL38, MRPL39, MRPL4, MRPL44, MRPL47, MRPL51, MRPL53, MRPL54, MRPL55, MRPS10, MRPS14, MRPS15, MRPS17, MRPS21, MRPS23, MRPS30, MRPS31, MRRF, MRTO4, MSANTD1,
MSANTD2, MSANTD3, MSI2, MSL2, MSRB1, MST1, MSX2, MTARC1, MTBP, MTCH2, MTERF1, MTERF4, MTG1, MTG2, MTHFD1L, MTHFD2, MTHFD2L, MTHFR, MTHFS, MTIF2, MTIF3, MTMR14, MTMR2, MTMR9, MTO1,
MTREX, MTRF1L, MTRR, MTTP, MTURN, MTX2, MUL1, MVK, MXI1, MXRA7, MYADM, MYCBP2, MYH10, MYH9, MYL5, MYNN, MYO15A, MYO5C, MYOCD, NAA16, NAA60, NABP2, NADK2, NAF1, NAGPA,
NANS, NAP1L1, NAP1L2, NAPRT, NARS1, NARS2, NAT14, NAV2, NBDY, NBEAL1, NBPF1, NBPF11, NBPF12, NBR1, NCALD, NCAM1, NCAPD2, NCAPH2, NCBP1, NCBP2, NCBP2AS2, NCKAP1L, NCOA2, NCOA5, NCOA7,
NCOR2, NCR3LG1, NCSTN, NDC1, NDC80, NDEL1, NDRG2, NDST1, NDST2, NDST4, NDUFA10, NDUFA13, NDUFA2, NDUFA7, NDUFAF1, NDUFAF7, NDUFB1, NDUFB2, NDUFB3, NDUFB5, NDUFB6, NDUFB7, NDUFC2, NDUFC2-KCTD14, NDUFS8,
NDUFV1, NDUFV2, NDUFV3, NECAP1, NECAP2, NECTIN2, NEDD1, NEDD4L, NEDD8, NEDD8-MDP1, NEIL1, NEK10, NEK11, NEK7, NEK8, NELFA, NELFE, NEO1, NES, NF1, NFATC4, NFIB, NFIC, NFIL3, NFKB2,
NFKBIA, NFKBID, NFYC, NGLY1, NHP2, NICN1, NID1, NIP7, NIPSNAP2, NKAIN1, NKAIN4, NKAPD1, NKIRAS2, NKRF, NKX6-1, NLGN1, NLK, NLRC5, NLRX1, NME2, NME5, NME7, NOC2L, NOC3L, NOC4L,
NOG, NOL11, NOL9, NOLC1, NOP10, NOP2, NOP53, NOP58, NOP9, NOSIP, NOTCH2NLA, NPAS4, NPHP3, NPM1, NPPC, NPRL2, NPTN, NR1H2, NR2C1, NR2C2, NR2F6, NR3C2, NR4A1, NR4A2, NR4A3,
NRAS, NRBF2, NRBP1, NRF1, NRP1, NRXN2, NSA2, NSMCE1, NSMCE2, NSMCE3, NSMF, NSRP1, NSUN2, NSUN4, NSUN6, NTMT1, NTRK2, NTS, NUAK1, NUBP1, NUBP2, NUBPL, NUCB2, NUDCD3, NUDT1,
NUDT13, NUDT18, NUF2, NUMA1, NUP107, NUP133, NUP153, NUP155, NUP160, NUP214, NUP42, NUP85, NUP98, NUS1, NUTM1, NXF1, NXN, OBI1, OBSCN-AS1, OBSL1, OCEL1, OCIAD1, OCIAD2, ODAD2, ODAD3,
ODF2L, ODR4, OGDH, OGDHL, OGFRL1, OGT, OMA1, OPA3, ORC1, ORC4, ORMDL3, OSBP, OSBPL11, OSBPL7, OSCP1, OSER1, OST4, OTUB1, OTUB2, OTUD3, OTUD6B, OTULIN, OTX1, OVCA2, OXCT1,
OXSM, OXSR1, P3H3, PAAT, PABIR3, PABPC1, PABPC4, PABPN1, PACRGL, PACSIN2, PACSIN3, PAFAH1B1, PAFAH1B2, PAIP2, PAK1, PAK1IP1, PAK6, PALMD, PAM, PAM16, PAMR1, PANX1, PAPLN, PAQR4, PAQR8,
PARD6A, PARN, PARP6, PAWR, PAX6, PAXBP1, PBK, PBRM1, PBX2, PCBP1, PCBP2, PCBP3, PCDH1, PCDHGA11, PCED1A, PCK1, PCLAF, PCNP, PCNX2, PCNX3, PCSK1, PCSK2, PCSK4, PDCD2, PDCD6,
PDCD7, PDE10A, PDE4A, PDE4D, PDE6D, PDE7A, PDE7B, PDE8A, PDE8B, PDGFD, PDHA1, PDK1, PDP1, PDPR, PDRG1, PDXK, PDZD7, PEF1, PELI2, PELO, PEMT, PEPD, PER1, PET100, PET117,
PEX1, PEX11G, PEX12, PEX14, PEX3, PEX6, PFDN1, PFDN4, PFDN6, PFKFB2, PFKFB3, PGAP2, PGBD2, PGBD4, PGK1, PHACTR4, PHC3, PHF12, PHF20, PHF3, PHF8, PHIP, PHKG2, PHLDB1, PHLPP1,
PHYHIP, PIAS1, PICALM, PICK1, PIDD1, PIGC, PIGG, PIGL, PIGO, PIGT, PIGU, PIH1D1, PIH1D2, PIK3CA, PIK3IP1, PIK3R1, PIK3R4, PINX1, PIPOX, PITHD1, PITPNM1, PITPNM2, PITRM1, PITX1, PITX2,
PKD1L2, PKDCC, PKIB, PKIG, PKMYT1, PKNOX1, PLA2G6, PLAA, PLAG1, PLAT, PLAU, PLBD2, PLCD3, PLCE1, PLCXD1, PLEKHA1, PLEKHA5, PLEKHG1, PLEKHG4, PLEKHG5, PLEKHH1, PLEKHH3, PLEKHM1, PLEKHM3, PLGRKT,
PLPBP, PLPP6, PLSCR1, PLTP, PLXNB1, PMEPA1, PMPCA, PMPCB, PMVK, PNMA2, PNN, PNO1, PNPLA3, PNPLA6, PNPLA8, PNRC1, POC1B, POC1B-GALNT4, POC5, POGZ, POLA1, POLB, POLDIP2, POLE, POLE3,
POLE4, POLL, POLR1F, POLR1H, POLR2A, POLR2C, POLR2D, POLR2H, POLR2J, POLR2J3, POLR2K, POLR2M, POLR3A, POM121, POM121L2, POMP, POP4, POP5, POT1, PPARD, PPARGC1A, PPCDC, PPFIA1, PPFIA3, PPHLN1,
PPIG, PPIH, PPIL2, PPIL4, PPIL6, PPIP5K2, PPM1A, PPM1F, PPME1, PPP1R11, PPP1R12C, PPP1R15B, PPP1R2, PPP1R35, PPP1R37, PPP1R3D, PPP1R3E, PPP1R9B, PPP2CA, PPP2CB, PPP2R1A, PPP2R3B, PPP2R5A, PPP2R5B, PPP2R5C,
PPP3CA, PPP3R1, PPP4C, PPP5D1P, PPP6R1, PPP6R3, PRC1, PRDM2, PRDX1, PREX2, PRICKLE4, PRKAB1, PRKACA, PRKAG1, PRKAG2, PRKAR1A, PRKCE, PRKCH, PRKCSH, PRKCZ, PRKG1, PRKRA, PRKRIP1, PRMT9, PRNP,
PROKR1, PROX1, PRP4K, PRPF18, PRPF31, PRPF38A, PRPF4, PRPF40B, PRPF6, PRPF8, PRPS1, PRPSAP1, PRPSAP2, PRR14L, PRRC2A, PRRC2C, PRRG2, PRRT3, PRSS23, PRSS27, PRUNE1, PRXL2C, PSD3, PSEN1, PSIP1,
PSKH1, PSMA6, PSMB1, PSMB4, PSMB5, PSMB6, PSMB7, PSMC1, PSMC2, PSMC5, PSMD1, PSMD11, PSMD12, PSMD3, PSMD6, PSMD9, PSME3, PSMF1, PSMG3, PSMG4, PSPH, PSTK, PTBP1, PTDSS2, PTGER2,
PTGES3L, PTGS2, PTK2, PTK6, PTK7, PTOV1, PTP4A1, PTPA, PTPDC1, PTPN11, PTPN13, PTPN23, PTPRF, PTPRN, PTRH1, PUM3, PURB, PUS3, PUSL1, PWWP3A, PXMP2, PYGO2, QKI, QSER1, QTGAL,
R3HCC1, R3HCC1L, R3HDM2, RAB11A, RAB11B, RAB11FIP1, RAB11FIP3, RAB11FIP5, RAB21, RAB30, RAB3A, RAB3D, RAB3GAP2, RAB5A, RAB5C, RAB5IF, RAB6A, RAB7A, RABEP1, RABIF, RAC1, RACGAP1, RAD17, RAD18, RAD23A,
RAD51, RAD51AP1, RAD51C, RAD9A, RADX, RAI1, RALGAPA1, RALGAPB, RANBP1, RANBP2, RANBP6, RAP1B, RAPGEF3, RAPGEF6, RARA, RARB, RARS1, RASSF2, RASSF4, RBBP5, RBBP8, RBBP9, RBFOX2, RBFOX3, RBKS,
RBM17, RBM18, RBM19, RBM22, RBM28, RBM39, RBM4, RBM42, RBM45, RBM48, RBM7, RBMS2, RBMXL1, RBPMS, RBSN, RCAN1, RCAN2, RCBTB2, RCOR1, RDH13, RECQL5, REEP3, REEP6, REL, RELA,
RELB, REM2, RERE, RETREG2, RETSAT, REV3L, REX1BD, REXO4, RFC1, RFC3, RFC5, RFESD, RFFL, RFT1, RFTN1, RFX1, RFX2, RFX5, RFXANK, RGPD8, RGS20, RGS5, RGS9, RHBDF1, RHCE,
RHEB, RHOBTB1, RHOBTB2, RHOBTB3, RHOC, RHOJ, RHOQ, RHOT1, RIC8A, RIF1, RIIAD1, RIMKLB, RIMOC1, RING1, RIOK1, RIT1, RITA1, RNASEH1, RNASEK, RNASEK-C17orf49, RND1, RND2, RNF11, RNF123, RNF126,
RNF138, RNF139, RNF14, RNF145, RNF146, RNF150, RNF166, RNF168, RNF216, RNF217, RNF43, RNF44, RNF7, RNFT1, RNMT, RNPS1, ROR1, RP9, RPA2, RPA3, RPF2, RPL13A, RPL15, RPL18, RPL21,
RPL22L1, RPL23, RPL24, RPL26L1, RPL27A, RPL3, RPL31, RPL32, RPL34, RPL35, RPL35A, RPL38, RPL41, RPL6, RPL7A, RPL7L1, RPL8, RPL9, RPLP2, RPP14, RPP21, RPRD1B, RPS11, RPS13, RPS15,
RPS16, RPS25, RPS26, RPS27, RPS27L, RPS28, RPS29, RPS3, RPS3A, RPS6KB2, RPS7, RPUSD2, RRAS, RRM1, RRM2B, RRP12, RRP1B, RRP8, RRS1, RSU1, RTEL1, RTF2, RTL10, RTL8C, RTTN,
RUNDC3A, RUSC1, RUVBL1, RUVBL2, S100A1, S100A11, S100A13, S100A2, S1PR2, SACM1L, SAFB, SAFB2, SALL2, SAMD4A, SAMM50, SAP30, SAP30BP, SAP30L, SAPCD2, SAR1A, SAR1B, SARAF, SART1, SART3, SASS6,
SAXO2, SAYSD1, SBDS, SBK1, SC5D, SCAF1, SCAI, SCAMP2, SCAMP3, SCFD1, SCG2, SCG3, SCG5, SCGB1D2, SCLT1, SCLY, SCML1, SCN1B, SCN3B, SCNM1, SCRN3, SCYL2, SCYL3, SDAD1, SDC4,
SDCCAG8, SDF2, SDHAF1, SDHAF3, SDHC, SDHD, SDR39U1, SEC13, SEC14L1, SEC14L2, SEC16A, SEC22B, SEC22C, SEC23B, SEC24C, SEC24D, SEC31A, SEC62, SECISBP2, SEH1L, SELENOF, SELENOH, SELENOI, SELENOK, SELENOS,
SEMA3B, SEMA5B, SENP2, SENP6, SEPTIN1, SEPTIN10, SEPTIN2, SEPTIN9, SERINC3, SERINC5, SERP1, SERPINB8, SERTAD3, SERTAD4, SESN1, SESN3, SET, SETD3, SETD5, SETD9, SETDB1, SEZ6L2, SF1, SF3A1, SF3A3,
SF3B2, SF3B6, SFT2D3, SFXN4, SGF29, SGK1, SGMS1, SGO1, SGPP2, SGTA, SH2B1, SH2B3, SH2D2A, SH3BP4, SH3GL2, SH3GLB1, SH3RF2, SHANK2, SHB, SHC2, SHCBP1, SHISA5, SHKBP1, SHOC2, SHPK,
SHTN1, SIAH1, SIDT2, SIK3, SIM2, SINHCAF, SIRAL2, SIRT1, SIRT4, SIRT6, SKA1, SKAP1, SKIC2, SKIL, SKOR2, SKP2, SLBP, SLC10A3, SLC11A2, SLC16A1, SLC17A5, SLC19A1, SLC22A11, SLC22A17, SLC25A12,
SLC25A23, SLC25A26, SLC25A3, SLC25A32, SLC25A33, SLC25A36, SLC25A37, SLC25A44, SLC25A45, SLC25A46, SLC25A6, SLC2A4, SLC30A3, SLC30A5, SLC30A6, SLC30A9, SLC31A1, SLC35A3, SLC35A4, SLC35B1, SLC35B2, SLC35D4, SLC35E1, SLC35E2A, SLC35F5,
SLC36A1, SLC37A2, SLC38A2, SLC38A6, SLC39A11, SLC39A13, SLC39A14, SLC39A3, SLC39A8, SLC39A9, SLC41A1, SLC44A1, SLC48A1, SLC49A4, SLC51B, SLC6A1, SLC6A12, SLC6A15, SLC6A17, SLC6A6, SLC71A2, SLC71A3P, SLC7A11, SLC7A6, SLC9A1,
SLC9A6, SLC9B1, SLCO4A1, SLFN12, SLK, SLMAP, SLX9, SMAD1, SMAD5, SMAD7, SMAP2, SMARCA1, SMARCA2, SMARCA4, SMARCA5, SMARCAD1, SMARCC1, SMCHD1, SMCR8, SMDT1, SMG5, SMG6, SMG7, SMIM10, SMIM10L1,
SMIM10L2A, SMIM10L2B, SMIM12, SMIM13, SMNDC1, SMPD2, SNAP23, SNAP25, SNAP47, SNAPC2, SNAPC5, SND1, SNRNP200, SNRNP40, SNRPA, SNRPC, SNRPD1, SNRPE, SNRPG, SNU13, SNX1, SNX16, SNX17, SNX2, SNX21,
SNX33, SOCS7, SOD2, SOHLH2, SOS1, SOWAHC, SOX7, SOX8, SP8, SPACA5, SPAG4, SPAG8, SPAG9, SPART, SPATA1, SPATA2, SPATA24, SPATA33, SPATA6, SPATA7, SPATS2L, SPEF2, SPG7, SPHK2, SPINT2,
SPIRE1, SPNS1, SPOCD1, SPPL2B, SPRED1, SPRED2, SPRTN, SPRY2, SPSB3, SPTAN1, SPTLC1, SPTY2D1, SQSTM1, SRA1, SRCAP, SRD5A1, SREBF1, SREBF2, SRF, SRFBP1, SRGAP1, SRP19, SRP54, SRP72, SRPRA,
SRRD, SRRM1, SRRM2, SRRT, SRSF1, SRSF11, SRSF4, SRSF5, SSBP1, SSBP2, SSBP3, SSNA1, SSR2, SSR4, SSTR5, SSU72, SSX2IP, ST13, ST6GALNAC2, ST7, ST7L, STAG1, STARD10, STARD3NL, STAT1,
STAT2, STAT3, STAT6, STEEP1, STIL, STIM1, STING1, STK10, STK11, STK16, STK38L, STMN3, STMN4, STOML1, STPG1, STRA6, STRAP, STRN3, STT3A, STUM, STX12, STX16, STX16-NPEPL1, STX18, STX3,
STX4, STX6, STX8, SUGCT, SULT2B1, SULT4A1, SUMF1, SUMO1, SUPT16H, SUPT5H, SUPT6H, SUSD1, SVIL, SWI5, SWSAP1, SYAP1, SYCE2, SYCP2, SYCP2L, SYF2, SYMPK, SYN1, SYNCRIP, SYNGR1, SYNGR3,
SYNPO, SYNPO2, SYT14, SYTL2, SZT2, TAB2, TAB3, TACC2, TADA1, TAF11, TAF4B, TAF5L, TAF9, TAF9B, TAFA2, TAFAZZIN, TAS1R1, TASOR2, TATDN2, TAX1BP1, TBC1D10A, TBC1D15, TBC1D16, TBC1D2, TBC1D22A,
TBC1D23, TBC1D25, TBC1D32, TBC1D9, TBCCD1, TBL1X, TBL3, TBP, TBPL1, TBX3, TC2N, TCAIM, TCEAL8, TCF3, TCFL5, TCP11L2, TDH, TDRKH, TEAD1, TEDC1, TEDC2, TEF, TEFM, TEX14, TFAP2A,
TFAP4, TFCP2, TFG, TFIP11, TFPT, TFRC, TGFB1, TGFB2, TGFB3, TGFBI, TGFBR2, TGM2, TGOLN2, THADA, THAP10, THAP3, THAP4, THAP5, THAP9, THOC5, THUMPD1, TIAM1, TIAM2, TIGAR, TIMM10B,
TIMM29, TIMM50, TIMM8B, TIPE1, TIPIN, TIPRL, TJP1, TJP3, TLCD1, TLCD3B, TLCD5, TLE5, TLK2, TLN1, TLNRD1, TM7SF3, TM9SF4, TMBIM1, TMC7, TMCC2, TMED10, TMEM100, TMEM101, TMEM109, TMEM121,
TMEM121B, TMEM127, TMEM128, TMEM140, TMEM147, TMEM161B, TMEM165, TMEM167A, TMEM168, TMEM170A, TMEM170B, TMEM175, TMEM179B, TMEM18, TMEM183A, TMEM192, TMEM198, TMEM205, TMEM209, TMEM222, TMEM232, TMEM234, TMEM242, TMEM248, TMEM255A,
TMEM258, TMEM259, TMEM260, TMEM263, TMEM37, TMEM41A, TMEM62, TMEM79, TMEM87A, TMEM9, TMEM91, TMF1, TMLHE, TMOD1, TMTC4, TMUB1, TMUB2, TNFAIP1, TNFAIP2, TNFRSF10B, TNFRSF10C, TNFRSF19, TNFRSF21, TNFSF9, TNKS,
TNNC2, TNPO1, TNPO2, TNRC6A, TNRC6B, TNRC6C, TNS1, TOM1L2, TOMM22, TOP1, TOP3A, TOP3B, TOPBP1, TOR1A, TOR1AIP1, TOR2A, TP53BP1, TP53INP2, TPD52L1, TPM4, TPMT, TPP1, TPR, TPRA1, TPRKB,
TPT1, TRA2A, TRAF3IP2, TRAFD1, TRAJ7, TRAK1, TRAP1, TRAPPC1, TRAPPC2, TRAPPC2B, TRAPPC3, TRAPPC4, TRAPPC8, TRAV2, TRAV8-2, TRDMT1, TRIAP1, TRIM11, TRIM15, TRIM2, TRIM24, TRIM28, TRIM3, TRIM39, TRIM41,
TRIP11, TRIP12, TRIP4, TRIP6, TRMT10A, TRMT10C, TRMT13, TRMT2A, TRMT5, TRMT61A, TRMU, TRPC1, TRPS1, TRUB1, TSC22D1, TSC22D3, TSC22D4, TSG101, TSGA10, TSHZ1, TSHZ2, TSKU, TSLIG2, TSLIG3A, TSNAX,
TSNAX-DISC1, TSPAN31, TSPYL4, TSSC4, TSSK6, TSTD2, TTC1, TTC13, TTC14, TTC16, TTC17, TTC21A, TTC23, TTC4, TTC5, TTC7A, TTC9C, TTF1, TTI1, TTLL11, TTLL12, TTLL13, TTLL5, TUBGCP6, TUFM,
TUT1, TUT7, TVP23B, TXN2, TXNDC12, TXNIP, TXNL1, TXNRD1, TXNRD2, TYK2, TYRO3, TYW1, TYW2, U2AF2, U2SURP, UBA52, UBA6, UBAC1, UBALD1, UBAP1, UBE2A, UBE2H, UBE2I, UBE2M, UBE2R2,
UBE2S, UBE2T, UBE2V1, UBE2W, UBE3D, UBE4A, UBE4B, UBIAD1, UBL3, UBLCP1, UBOX5, UBQLN1, UBQLN2, UBR1, UBR4, UBR7, UBXN6, UFSP2, ULBP1, ULBP2, ULK3, ULK4, UMPS, UNC13B, UNC50,
UNC5B, UNC79, UPK3BL1, UPP2, UQCC4, UQCRH, UQCRQ, URGCP, USE1, USH1C, USP11, USP12, USP14, USP15, USP16, USP19, USP2, USP22, USP3, USP30, USP31, USP32, USP35, USP36, USP48,
USP53, USP54, USP9X, USPL1, UST, UTP11, UTP14A, UTP18, UTP23, UVSSA, UXT, VANGL2, VAV2, VAX2, VCPKMT, VDAC1, VDAC2, VDAC3, VEGFA, VEZF1, VGF, VGLL4, VMA12, VMP1, VPS16,
VPS18, VPS25, VPS26A, VPS37B, VPS39, VPS45, VPS4B, VPS51, VRK1, VTA1, VWA7, VWA8, VXN, WARS1, WASF2, WASHC2C, WASHC4, WASHC5, WBP1, WBP1L, WBP4, WDFY2, WDR1, WDR11, WDR18,
WDR19, WDR25, WDR26, WDR3, WDR31, WDR33, WDR37, WDR46, WDR48, WDR55, WDR70, WDR74, WDR82, WDR83, WDR83OS, WDR90, WFDC2, WFDC3, WHR1, WIPI1, WNT10A, WNT3, WNT5A, WNT8A, WNT9B,
WSB1, WSB2, WTAP, WWTR1, XAB2, XKR6, XKR9, XPNPEP3, XPO6, XPO7, XPOT, XRCC1, XRCC4, XRCC6, XRN2, XTBD1, XXYLT1, YAE1, YBEY, YBX3, YIF1B, YIPF2, YIPF5, YIPF6, YIPF7,
YJU2B, YKT6, YME1L1, YPEL4, YPEL5, YTHDC1, YTHDC2, YTHDF1, YTHDF3, YWHAH, YWHAZ, ZAR1L, ZBED4, ZBED6, ZBED8L, ZBTB10, ZBTB16, ZBTB18, ZBTB20, ZBTB21, ZBTB22, ZBTB24, ZBTB37, ZBTB38, ZBTB42,
ZBTB48, ZBTB49, ZC3H10, ZC3H11A, ZC3H12A, ZC3H12C, ZC3H3, ZC3H4, ZC3HC1, ZCCHC17, ZCCHC24, ZCCHC4, ZCCHC9, ZCRB1, ZCWPW1, ZDBF2, ZDHHC2, ZDHHC4, ZDHHC7, ZEB2, ZER1, ZFHX2, ZFHX4, ZFP36, ZFP36L1,
ZFP90, ZFP92, ZFPL1, ZFYVE1, ZFYVE16, ZFYVE26, ZFYVE27, ZGRF1, ZKSCAN1, ZMAT1, ZMPSTE24, ZMYM1, ZMYND15, ZNF10, ZNF106, ZNF121, ZNF136, ZNF140, ZNF146, ZNF165, ZNF169, ZNF18, ZNF182, ZNF19, ZNF200,
ZNF212, ZNF213, ZNF222, ZNF224, ZNF225, ZNF226, ZNF227, ZNF23, ZNF230, ZNF233, ZNF26, ZNF266, ZNF268, ZNF277, ZNF284, ZNF286A, ZNF292, ZNF304, ZNF331, ZNF335, ZNF341, ZNF35, ZNF350, ZNF383, ZNF384,
ZNF394, ZNF410, ZNF426, ZNF438, ZNF44, ZNF444, ZNF451, ZNF461, ZNF48, ZNF485, ZNF501, ZNF502, ZNF506, ZNF521, ZNF526, ZNF529, ZNF540, ZNF543, ZNF546, ZNF547, ZNF548, ZNF549, ZNF554, ZNF555, ZNF562,
ZNF565, ZNF566, ZNF57, ZNF571, ZNF574, ZNF577, ZNF580, ZNF581, ZNF585B, ZNF589, ZNF593, ZNF596, ZNF609, ZNF620, ZNF622, ZNF627, ZNF628, ZNF629, ZNF641, ZNF646, ZNF664, ZNF668, ZNF669, ZNF674, ZNF683,
ZNF684, ZNF687, ZNF70, ZNF704, ZNF706, ZNF711, ZNF721, ZNF740, ZNF76, ZNF778, ZNF780A, ZNF780B, ZNF805, ZNF821, ZNF827, ZNF839, ZNF846, ZNF875, ZNF879, ZNF891, ZNRD2, ZPR1, ZSCAN12, ZSCAN16, ZSCAN21,
ZSCAN23, ZSCAN25, ZSCAN26, ZSCAN30, ZSWIM6, ZSWIM8, ZYX, ZZEF1
